Transcription factor: HOXD13 (homeobox D13)
Species: Homo sapiens
Database: ChEA3 tissue library, ovary
Content: genes co-expressed with the factor in samples of this tissue

Co-expressed genes (300):
CGB1, AC112497.1, SIX6, AC004840.8, RP11-697E2.12, RP11-325L12.3, H4C10P, RP11-46I1.2, CTB-180A7.8, RP11-670N15.2, RP11-644F5.12, GLI2, BRI3P1, RP11-496I2.7, SLC22A12, EEF1B2P7, GPR20, FOXD4, AP002884.2, ADRA1D, LGI3, GSTP1P1, VAX2, AP000593.5, NRTN,
VWFP1, TECPR2, FAM27E2, RIPPLY1, CMTM5, C1QL4, NHLRC4, NRXN2, KCNC1, C1QTNF4, RP11-736N17.11, ALX4, RP11-460E7.8, RP11-496I2.4, WDR25, PCDHA2, RBMXL3, ARX, LRRC4B, MTCO2P8, GM2AP1, FOXD4L1, MCCD1P2, ESPNL, ZNF212,
CACNG5, RP11-552E4.5, SEMA3G, PCDHB18P, FOXP4, TMEM132E, SYNGR4, OAF, CCNF, RP11-747H12.4, RAX2, CLCP1, PCDH8, HLA-DPA2, GARS1P1, SNX18P25, AC009014.3, AC007389.1, AC009336.19, TPBGL, MXRA5Y, CENPVL3, RP11-49P4.7, GPBAR1, RPS2P28,
RP11-505K1.1, MED12, P3H3, DUXAP6, MYADML2, PRRT4, ASB12, SCN5A, POM121B, ZNF205, PCDHA1, ACTR3BP6, RTN4R, MICOS10P4, RP11-231C14.6, HNRNPA1P9, MLST8, AC005042.2, UHRF1, LYPLA1P2, ACP4, MATN4, TELO2, CCDC71, NAA60,
ZNF282, RPL5P7, TSSK2, MAFIP, DIO3, PRKACG, ZNF648, ATP2B3, RP11-293B20.2, EBLN1, KATNB1, CAMK2N2, ZNF598, RP11-671M22.4, ODC1, RPL36P18, VPS37D, ZNF786, RP11-812E19.14, PCGF2, RP11-834C11.12, RP11-63K6.1, DDX11L1, RP13-395E19.2, NTSR1,
BTBD17, GPR50, TTYH2, KRABD3, RP11-1E11.1, SPATA25, RPL12P45, PAX2, HNRNPA3, MTHFSD, SERPINH1P1, RNF26, GTF2F1, NELFB, CD248, FLRT1, CTB-14A14.2, NRGN, ROR2, MAGEL2, ARMC5, RPSAP20, LHX5, GPRC5B, AC009133.22,
HOXD9, AC010975.2, ZNF703, RAB3IL1, PCDHA7, CIZ1, CCDC188, GRK1, GPR135, DUX4L32, DNAAF5, VN1R25P, SH2D6, SPSB3, TBL3, AC023908.1, AC130709.1, TRIL, LRRTM1, WNT9A, DUS3L, MAG, ALK, TCF3, NLE1,
KCNF1, CHRNA1, GPSM1, RPS27P15, CDK2AP2P1, TBL2, CCDC78, OMP, DPYSL4, FZD2, ZNF668, LLGL1, RP3-384D21.2, RP11-293B7.1, LHX1, ZBTB45P1, ZBTB12, ZNF425, SLIT1, CHTF18, AC092162.2, ATP4A, CCDC197, CENPVL1, RP11-141O19.1,
FBXL12, SIAH3, H3C6, TEDC2, KCND3, PEAR1, MCM2, ZNF511-PRAP1, QSOX2, PSTK, OTUD7A, EIF3IP1, CDIP1, NDUFB8P1, MED22, OR2H4P, DLX4, KRTAP5-6, RP11-512F24.1, BCAN, RP11-174O3.1, TMEM108, PRKAR1B, VASN, FZD9,
SOX21, RP11-335E8.1, CYP26B1, ATP4B, EFNB1, CLEC2L, HNRNPA1L2, XAB2, TUBA3E, THAP11, SF3A3P2, CTNNA2, RPTOR, ADAMTS10, LA16C-306E5.2, PHC1P1, KCNQ4, FAM171A2, ZBED1P1, NTHL1, SMPD4, TCF7L1, FGFR1, RFLNB, NCK2,
ABL1, RP1-137F1.3, SLC18A3, RSPH14, ENHO, GFER, SSNA1, HOXD11, APBB1, RP11-795J1.2, FAM181A, MCM5, KCNA5, RNF157, AQP7P2, KCTD5, ZIC4, DMRT3, CASKIN1, RNPS1, INTS1, E4F1, RAB9B, PHETA1, RP11-1212A22.1,
H1-6, TMEM185B, RRS1, ZNF618, CGB5, SPINDOC, DVL3, NT5DC2, NACAD, NALF2, PKMYT1, PLAC9, TMEM121B, C2CD4D, ST8SIA2, GLYR1, WDR24, NTN3, AL034550.1, TNRC18, MAPK8IP3, GRM4, GPR176, MEN1, SSPOP
